Disease: congenital disorder of deglycosylation 2
Species: Danio rerio
Database: Alliance of Genome Resources disease annotations
Description: A carbohydrate metabolic disorder characterized by variable associated features such as dysmorphic facies, impaired intellectual development, and brain anomalies, including polymicrogyria, interhemispheric cysts, hypothalamic hamartoma, callosal anomalies, and hypoplasia of brainstem and cerebellar vermis that has material basis in homozygous or compound heterozygous mutation in the MAN2C1 gene on chromosome 15q24.
Identifier: DOID:0060990
Synonyms: CDDG2; MAN2C1-RELATED DISORDER
Parent terms: is a autosomal recessive disease; is a congenital disorder of deglycosylation; is a intellectual disability; is a Facies; is a brain disease
Evidence codes: IEA electronic annotation

Associated genes (1):
- man2c1 (mannosidase, alpha, class 2C, member 1): implicated via orthology, IEA based on MAN2C1 (Hsa)
